Organism: Bos taurus
Source: Gene Ontology annotations
Aspect: molecular function
Evidence codes: IEA electronic annotation

Genes annotated directly (3):
- LOC618733 (transporter 2, ATP-binding cassette, sub-family B (MDR/TAP)-like): enables, IEA
- TAP1 (transporter 1, ATP binding cassette subfamily B member): enables, IEA
- TAP2 (transporter 2, ATP binding cassette subfamily B member): enables, IEA

GO term: ABC-type peptide antigen transporter activity
Catalysis of the reaction: peptide antigen(in) + ATP = peptide antigen(out) + ADP + phosphate.
Identifier: GO:0015433
Synonyms: ATP-dependent peptide antigen transmembrane transporter activity; major histocompatibility peptide transporter activity; peptide antigen-transporting ATPase activity
Parent terms: is a ABC-type peptide transporter activity
